microRNA set: plasma membrane raft (GO:0044853)
Species: Homo sapiens
Database: miEAA, GO Annotations indirect mature

microRNAs (310):
hsa-let-7b-5p, hsa-miR-103a-3p, hsa-miR-106a-5p, hsa-miR-106b-5p, hsa-miR-107, hsa-miR-1180-3p, hsa-miR-1226-5p, hsa-miR-1231, hsa-miR-1246, hsa-miR-1247-3p, hsa-miR-1249-5p, hsa-miR-1257, hsa-miR-1260b, hsa-miR-1267, hsa-miR-1268a, hsa-miR-1268b, hsa-miR-1270, hsa-miR-1273h-5p, hsa-miR-1277-5p, hsa-miR-1285-3p, hsa-miR-129-1-3p, hsa-miR-129-2-3p, hsa-miR-1290, hsa-miR-1291, hsa-miR-1292-3p,
hsa-miR-1296-5p, hsa-miR-1301-3p, hsa-miR-1304-3p, hsa-miR-1304-5p, hsa-miR-1343-3p, hsa-miR-146a-5p, hsa-miR-1470, hsa-miR-147a, hsa-miR-148b-3p, hsa-miR-149-5p, hsa-miR-155-5p, hsa-miR-15a-5p, hsa-miR-15b-5p, hsa-miR-16-5p, hsa-miR-17-3p, hsa-miR-17-5p, hsa-miR-1827, hsa-miR-183-5p, hsa-miR-184, hsa-miR-185-3p, hsa-miR-185-5p, hsa-miR-186-5p, hsa-miR-18a-5p, hsa-miR-190a-3p, hsa-miR-1914-3p,
hsa-miR-1915-3p, hsa-miR-192-5p, hsa-miR-195-5p, hsa-miR-196b-5p, hsa-miR-197-3p, hsa-miR-1976, hsa-miR-199a-3p, hsa-miR-204-5p, hsa-miR-205-5p, hsa-miR-20a-5p, hsa-miR-20b-5p, hsa-miR-215-5p, hsa-miR-22-3p, hsa-miR-222-3p, hsa-miR-223-5p, hsa-miR-2276-5p, hsa-miR-2392, hsa-miR-24-1-5p, hsa-miR-24-2-5p, hsa-miR-24-3p, hsa-miR-25-3p, hsa-miR-26b-5p, hsa-miR-3065-3p, hsa-miR-30a-5p, hsa-miR-30b-3p,
hsa-miR-30b-5p, hsa-miR-30c-1-3p, hsa-miR-30c-2-3p, hsa-miR-30c-5p, hsa-miR-30d-5p, hsa-miR-30e-5p, hsa-miR-3125, hsa-miR-3133, hsa-miR-3150b-3p, hsa-miR-3151-3p, hsa-miR-3163, hsa-miR-3173-5p, hsa-miR-3184-5p, hsa-miR-3187-5p, hsa-miR-3190-3p, hsa-miR-3192-3p, hsa-miR-3192-5p, hsa-miR-3199, hsa-miR-323a-3p, hsa-miR-324-3p, hsa-miR-328-3p, hsa-miR-331-3p, hsa-miR-335-5p, hsa-miR-33b-3p, hsa-miR-342-3p,
hsa-miR-34a-5p, hsa-miR-3612, hsa-miR-3622b-5p, hsa-miR-363-5p, hsa-miR-3650, hsa-miR-3651, hsa-miR-3658, hsa-miR-365a-3p, hsa-miR-365a-5p, hsa-miR-365b-5p, hsa-miR-3660, hsa-miR-367-5p, hsa-miR-3672, hsa-miR-3677-5p, hsa-miR-3685, hsa-miR-3689a-3p, hsa-miR-3689b-3p, hsa-miR-3689c, hsa-miR-369-3p, hsa-miR-374a-5p, hsa-miR-374b-5p, hsa-miR-377-5p, hsa-miR-378g, hsa-miR-383-3p, hsa-miR-384,
hsa-miR-3911, hsa-miR-3916, hsa-miR-410-3p, hsa-miR-423-5p, hsa-miR-424-5p, hsa-miR-4279, hsa-miR-4284, hsa-miR-4287, hsa-miR-4292, hsa-miR-4294, hsa-miR-4302, hsa-miR-4306, hsa-miR-4314, hsa-miR-4423-5p, hsa-miR-4425, hsa-miR-4433a-3p, hsa-miR-4433b-3p, hsa-miR-4437, hsa-miR-4469, hsa-miR-4486, hsa-miR-4496, hsa-miR-4509, hsa-miR-4510, hsa-miR-4517, hsa-miR-451b,
hsa-miR-4524a-5p, hsa-miR-4524b-5p, hsa-miR-4526, hsa-miR-4638-5p, hsa-miR-4644, hsa-miR-4651, hsa-miR-4666a-3p, hsa-miR-4667-3p, hsa-miR-4668-5p, hsa-miR-4674, hsa-miR-4683, hsa-miR-4685-3p, hsa-miR-4687-5p, hsa-miR-4695-3p, hsa-miR-4695-5p, hsa-miR-4700-3p, hsa-miR-4711-3p, hsa-miR-4722-3p, hsa-miR-4722-5p, hsa-miR-4726-3p, hsa-miR-4744, hsa-miR-4747-5p, hsa-miR-4762-3p, hsa-miR-4766-5p, hsa-miR-4772-3p,
hsa-miR-4778-3p, hsa-miR-4779, hsa-miR-4784, hsa-miR-4786-5p, hsa-miR-4799-5p, hsa-miR-497-5p, hsa-miR-498-5p, hsa-miR-5009-3p, hsa-miR-5011-5p, hsa-miR-503-5p, hsa-miR-5087, hsa-miR-511-3p, hsa-miR-514b-5p, hsa-miR-515-3p, hsa-miR-5189-5p, hsa-miR-5194, hsa-miR-5196-5p, hsa-miR-519d-3p, hsa-miR-519e-3p, hsa-miR-526b-3p, hsa-miR-532-3p, hsa-miR-544b, hsa-miR-548az-5p, hsa-miR-548e-5p, hsa-miR-548n,
hsa-miR-548t-5p, hsa-miR-548u, hsa-miR-552-3p, hsa-miR-552-5p, hsa-miR-5571-5p, hsa-miR-5583-3p, hsa-miR-5692b, hsa-miR-5692c, hsa-miR-580-5p, hsa-miR-608, hsa-miR-6086, hsa-miR-612, hsa-miR-6127, hsa-miR-6129, hsa-miR-6130, hsa-miR-6133, hsa-miR-615-3p, hsa-miR-620, hsa-miR-642a-5p, hsa-miR-644a, hsa-miR-646, hsa-miR-6499-3p, hsa-miR-650, hsa-miR-6501-5p, hsa-miR-6504-3p,
hsa-miR-6505-3p, hsa-miR-6505-5p, hsa-miR-651-3p, hsa-miR-655-5p, hsa-miR-6719-3p, hsa-miR-6727-3p, hsa-miR-6730-3p, hsa-miR-6731-5p, hsa-miR-6734-5p, hsa-miR-6738-5p, hsa-miR-6742-3p, hsa-miR-6745, hsa-miR-6747-3p, hsa-miR-6749-3p, hsa-miR-6758-5p, hsa-miR-6760-3p, hsa-miR-6764-5p, hsa-miR-6773-3p, hsa-miR-6775-3p, hsa-miR-6776-5p, hsa-miR-6777-3p, hsa-miR-6778-3p, hsa-miR-6779-3p, hsa-miR-6779-5p, hsa-miR-6780a-5p,
hsa-miR-6781-5p, hsa-miR-6783-3p, hsa-miR-6783-5p, hsa-miR-6787-3p, hsa-miR-6788-5p, hsa-miR-6791-5p, hsa-miR-6793-3p, hsa-miR-6797-5p, hsa-miR-6799-3p, hsa-miR-6807-5p, hsa-miR-6808-5p, hsa-miR-6815-3p, hsa-miR-6818-5p, hsa-miR-6821-5p, hsa-miR-6825-5p, hsa-miR-6833-5p, hsa-miR-6834-5p, hsa-miR-6838-5p, hsa-miR-6840-3p, hsa-miR-6850-3p, hsa-miR-6852-5p, hsa-miR-6856-5p, hsa-miR-6859-5p, hsa-miR-6860, hsa-miR-6861-5p,
hsa-miR-6864-3p, hsa-miR-6867-3p, hsa-miR-6871-5p, hsa-miR-6873-5p, hsa-miR-6875-3p, hsa-miR-6877-5p, hsa-miR-6878-5p, hsa-miR-6879-3p, hsa-miR-6890-3p, hsa-miR-6892-3p, hsa-miR-6893-5p, hsa-miR-7-5p, hsa-miR-7106-5p, hsa-miR-7113-3p, hsa-miR-7151-3p, hsa-miR-7161-5p, hsa-miR-7162-3p, hsa-miR-744-3p, hsa-miR-744-5p, hsa-miR-7515, hsa-miR-765, hsa-miR-769-3p, hsa-miR-769-5p, hsa-miR-8052, hsa-miR-8055,
hsa-miR-8069, hsa-miR-8085, hsa-miR-8087, hsa-miR-887-5p, hsa-miR-92a-1-5p, hsa-miR-92a-3p, hsa-miR-93-5p, hsa-miR-939-3p, hsa-miR-940, hsa-miR-96-5p
